Human poliovirus 3 polyprotein
Homo sapiens, Enrichr library Virus-Host PPI P-HIPSTer 2020

Set type: human proteins that interact, or are predicted to interact, with a virus or viral protein
Resource: http://phipster.org/

Genes (108):
ICAM2, NPM1, MEX3C, CDK2, UBC, NMT1, PSMC1, VCAM1, FN1, PDE4D, SOS2, TERF1, FASLG, ARHGEF11, SUMO2, CD4, VARS1, CFH, AP2A1, YWHAG, BRCA1, PAICS, YWHAB, ARRB2, CUL4B,
VCP, PFAS, C4BPA, DIDO1, PVR, DIAPH1, ENAH, CFHR3, CD46, RB1CC1, ATP5F1B, TARS1, C2, SRPK2, RAD23B, CTNNB1, TRIB3, DYNC1H1, CSMD2, ELAVL1, YWHAZ, ATP1B1, SRC, LILRB1, SFN,
ICAM4, SRPX, KIR3DS1, SMURF1, SEZ6L2, APP, CFHR1, SVEP1, FLNA, CSMD3, EP300, TP53, GRB2, TRIM28, WASF1, FBLN7, YWHAH, GABBR1, BAG3, CUL3, SELE, CUL1, STAT1, GSK3B, UBD,
EIF2A, XPO1, CFB, C6, CSNK2A1, EZR, SMAD3, SELP, STAT3, ICAM1, ARHGEF4, TERF2, CD8A, CD55, RUVBL1, CSMD1, EGFR, YWHAE, CBX5, SELL, B2M, AHCY, ICAM5, CFHR4, YWHAQ,
LILRB2, EVL, CFHR2, ATM, SQSTM1, CFHR5, TAP2, FBXO11
